Blood in stool
Homo sapiens, Enrichr library PheWeb 2019

Set type: genes mapped to variants associated with a trait
Resource: http://pheweb.sph.umich.edu/

Genes (23):
BAIAP3, C21orf91, CELF5, CEP112, CHD1, CHODL, DMRTA1, DNAH14, GRAMD2B, GRHL2, IGLV3-32, KLHL6, MCF2L2, MGST1, NEDD4, PPP1R3A, RIMS1, SAMD5, SERPINB1, ST6GAL2, WDR64, ZC3H11D, ZNF462
